Organism: Homo sapiens
Source: Probes & Drugs

Targets (10):
- NPC1 (NPC intracellular cholesterol transporter 1): biochemical pActivity 5.7
- RAB9A (RAB9A, member RAS oncogene family): biochemical pActivity 5.5
- NFKB2 (nuclear factor kappa B subunit 2): biochemical pActivity 4.78
- CASP3 (caspase 3): biochemical pActivity 4.72
- RORC (RAR related orphan receptor C): biochemical pActivity 6.95
- MAPT (microtubule associated protein tau): biochemical pActivity 5.05
- SMN1 (survival of motor neuron 1, telomeric): biochemical pActivity 4.9
- NFKB1 (nuclear factor kappa B subunit 1): biochemical pActivity 4.78
- RELA (RELA proto-oncogene, NF-kB subunit): biochemical pActivity 4.78
- SENP7 (SUMO specific peptidase 7): biochemical pActivity 5.14

Compound: PD231683
